Endothelial cell, Kidney
Mus musculus, CellMarker 2.0

Cell Ontology: CL:0000115
Papers: Representation and relative abundance of cell-type selective markers in whole-kidney RNA-Seq data. Kidney international 2019 (PMID 30826016) | Structure-Dependent Biodistribution of Liposomal Spherical Nucleic Acids. ACS nano 2020 (PMID 31951368) | Systematic assessment of tissue dissociation and storage biases in single-cell and single-nucleus RNA-seq workflows. Genome biology 2020 (PMID 32487174) | Single-Cell RNA Sequencing Unveils Unique Transcriptomic Signatures of Organ-Specific Endothelial Cells. Circulation 2020 (PMID 32929989) | Kidney Single-Cell Atlas Reveals Myeloid Heterogeneity in Progression and Regression of Kidney Disease. Journal of the American Society of Nephrology : JASN 2020 (PMID 32978267) | Single-Cell Profiling of AKI in a Murine Model Reveals Novel Transcriptional Signatures, Profibrotic Phenotype, and Epithelial-to-Stromal Crosstalk. Journal of the American Society of Nephrology : JASN 2020 (PMID 33115917) | Decoding myofibroblast origins in human kidney fibrosis. Nature 2020 (PMID 33176333) | Single cell regulatory landscape of the mouse kidney highlights cellular differentiation programs and disease targets. Nature communications 2021 (PMID 33859189)
Tissue: Kidney
Condition: normal

Marker genes (42):
- Adgrl4 (adhesion G protein-coupled receptor L4): experiment (PMID 30826016)
- Alas2 (aminolevulinic acid synthase 2, erythroid): experiment (PMID 35133983)
- BC028528 (cDNA sequence BC028528): experiment (PMID 35133983)
- Cd34 (CD34 antigen): experiment (PMID 30826016)
- Cd81 (CD81 antigen): experiment (PMID 35133983)
- Cxcl12 (C-X-C motif chemokine ligand 12): experiment (PMID 35133983)
- Egfl7 (EGF-like domain 7): experiment (PMID 33859189)
- Ehd3 (EH-domain containing 3): experiment (PMID 32978267)
- Emcn (endomucin): experiment (PMID 32978267)
- Eng (endoglin): experiment (PMID 30826016)
- Esm1 (endothelial cell-specific molecule 1): experiment (PMID 35133983)
- Ets1 (Ets proto-oncogene 1, transcription factor): experiment (PMID 30826016)
- Flt1 (FMS-like tyrosine kinase 1): experiment (PMID 32487174)
- Gbp2 (guanylate binding protein 2): experiment (PMID 35133983)
- Gbp4 (guanylate binding protein 4): experiment (PMID 35133983)
- Gbp7 (guanylate binding protein 7): experiment (PMID 35133983)
- Hba-a1 (hemoglobin alpha, adult chain 1): experiment (PMID 35133983)
- Hba-a2 (hemoglobin alpha, adult chain 2): experiment (PMID 35133983)
- Hbb-bs (hemoglobin, beta adult s chain): experiment (PMID 35133983)
- Hbb-bt (hemoglobin, beta adult t chain): experiment (PMID 35133983)
- Igtp (interferon gamma induced GTPase): experiment (PMID 35133983)
- Iigp1 (interferon inducible GTPase 1): experiment (PMID 35133983)
- Itgam (integrin alpha M): experiment (PMID 34135081)
- Kdr (kinase insert domain protein receptor): experiment (PMID 30826016)
- Lrg1 (leucine-rich alpha-2-glycoprotein 1): experiment (PMID 35133983)
- Pecam1 (platelet/endothelial cell adhesion molecule 1): experiment (PMID 33115917)
- Plac8 (placenta-specific 8): experiment (PMID 30826016)
- Plat (plasminogen activator, tissue): experiment (PMID 32978267)
- Plpp3 (phospholipid phosphatase 3): reported as Ppap2b; experiment (PMID 35133983)
- Plvap (plasmalemma vesicle associated protein): experiment (PMID 30826016, 32929989, 33176333)
- Prox1 (prospero homeobox 1): experiment (PMID 33176333)
- Pvalp: experiment (PMID 35133983)
- Rbp7 (retinol binding protein 7, cellular): experiment (PMID 35133983)
- Rgcc (regulator of cell cycle): experiment (PMID 35133983)
- Sema3g (sema domain, immunoglobulin domain (Ig), short basic domain, secreted, (semaphorin) 3G): experiment (PMID 33176333)
- Serpina1b (serine (or cysteine) preptidase inhibitor, clade A, member 1B): experiment (PMID 35133983)
- Serpina1d (serine (or cysteine) peptidase inhibitor, clade A, member 1D): experiment (PMID 35133983)
- Sost (sclerostin): experiment (PMID 33176333)
- Stmn2 (stathmin-like 2): experiment (PMID 35133983)
- Tek (TEK receptor tyrosine kinase): experiment (PMID 30826016)
- Tspan8 (tetraspanin 8): experiment (PMID 30826016)
- Vcam1 (vascular cell adhesion molecule 1): experiment (PMID 33176333)
